Organism: Homo sapiens
Source: GenCC gene-disease validity submissions

Genes (1):
- LETM1 (leucine zipper and EF-hand containing transmembrane protein 1): moderate (autosomal recessive, Ambry Genetics); strong (autosomal recessive, Labcorp Genetics (formerly Invitae)) PMID:26960370 PMID:27287194; moderate (autosomal recessive, G2P) PMID:36055214; strong (autosomal recessive, PanelApp Australia) PMID:36055214

Disease: neurodegeneration, childhood-onset, with multisystem involvement due to mitochondrial dysfunction
Identifier: MONDO:0859304
